Set: NOM1
Species: Homo sapiens
Database: Harmonizome dataset Pathway Commons Protein-Protein Interactions
Description: nucleolar protein with MIF4G domain 1. Proteins that contain MIF4G (middle of eIF4G (MIM 600495)) and/or MA3 domains, such as NOM1, function in protein translation. These domains include binding sites for members of the EIF4A family of ATP-dependent DEAD box RNA helicases (see EIF4A1; MIM 602641) (Simmons et al., 2005 [PubMed 15715967]).[supplied by OMIM, Mar 2008] (NCBI Entrez Gene Database, 64434)
Link: http://www.ncbi.nlm.nih.gov/gene/64434
Set type: interacting protein
Association: protein-protein associations from low-throughput or high-throughput protein-protein interaction data
Measurement: association by data aggregation

Genes (666):
AAK1, AAMP, ACAT1, ACTA2, ACTB, ACTBL2, AGL, AGO1, AGO2, AHSA1, AIMP1, AIMP2, AKAP1, AKAP8, ALB, ALDH3A2, ALYREF, ANK2, ANKFY1, ANXA2, ARG1, ASPH, ATAD3A, ATG16L1, ATG3,
ATG4B, ATG7, ATP5F1A, ATP5F1B, ATP5F1C, ATP5F1D, ATP5PD, ATP6V1G2, AZGP1, BARD1, BCAS2, BCL2L2-PABPN1, BCLAF1, BMS1, BYSL, C18orf32, C1QBP, CAD, CALR, CANX, CAPRIN1, CAPZB, CARM1, CAVIN1, CAVIN3,
CCDC86, CCT2, CCT3, CCT6A, CCT7, CDC42, CDC5L, CDSN, CHTOP, CIRBP, CKAP4, CKB, CLTC, CLTCL1, CNP, CPSF1, CPSF2, CPSF6, CPSF7, CPT1A, CSTA, CSTF3, CTCF, CTPS1, CTSA,
CUL3, DAP3, DARS1, DAZAP1, DDOST, DDRGK1, DDX1, DDX17, DDX18, DDX21, DDX24, DDX27, DDX28, DDX3X, DDX47, DDX5, DDX50, DDX54, DDX56, DDX6, DGAT2L7P, DHCR24, DHX15, DHX30, DHX36,
DHX9, DKC1, DLST, DNAJA1, DNAJC10, DNAJC13, DNAJC9, DOK1, DOK7, DPF2, DPY30, DSG1, DSG4, DSP, DUT, DYNC1LI1, EBNA1BP2, EED, EEF1A1, EEF1A2, EEF1B2, EEF1D, EEF1G, EEF2, EFTUD2,
EIF2AK2, EIF2S1, EIF2S3, EIF3A, EIF3C, EIF3E, EIF4A1, ELAVL1, EMG1, ENO1, ENO2, EPB41L1, EPRS1, ESF1, ESYT1, ESYT2, EWSR1, EXOSC3, EXOSC5, EXOSC6, FAM120A, FAR1, FAU, FBL, FGFBP1,
FIP1L1, FLG2, FMR1, FTO, FTSJ3, FUBP1, FUS, FXR1, G3BP1, G3BP2, GABARAP, GABARAPL2, GAPDH, GARS1, GFAP, GM2A, GNL2, GNL3, GPATCH4, GPC6, GPI, GRWD1, GSTP1, GTF3C1, GTF3C2,
GTF3C3, GTF3C4, GTF3C5, GTPBP10, GTPBP4, GUCY2F, H1-10, H1-2, H1-5, H2AC4, H2BC13, H2BC21, H4C6, HACD3, HADHA, HADHB, HARS2, HDLBP, HEXIM1, HNRNPA0, HNRNPA1, HNRNPA2B1, HNRNPA3, HNRNPAB, HNRNPC,
HNRNPD, HNRNPDL, HNRNPF, HNRNPH1, HNRNPH2, HNRNPH3, HNRNPK, HNRNPL, HNRNPM, HNRNPR, HNRNPU, HNRNPUL1, HNRNPUL2, HP1BP3, HPSE, HSD17B10, HSP90AA1, HSP90AA2P, HSP90AB1, HSP90B1, HSPA1B, HSPA1L, HSPA4, HSPA4L, HSPA5,
HSPA6, HSPA7, HSPA8, HSPA9, HSPB1, HSPD1, HSPE1, HSPH1, HYOU1, IARS1, IGF2BP1, IGF2BP2, IGF2BP3, ILF2, ILF3, IMPDH2, IPO5, IQGAP1, IRGQ, JUP, KARS1, KCTD12, KEAP1, KHSRP, KPNA2,
KPNB1, KRT1, KRT10, KRT13, KRT14, KRT16, KRT2, KRT24, KRT3, KRT31, KRT33B, KRT35, KRT5, KRT6A, KRT6B, KRT6C, KRT71, KRT75, KRT76, KRT77, KRT78, KRT80, KRT82, KRT85, KRT9,
KYAT3, LAMA5, LANCL1, LARP1, LARP4, LARS1, LGALS3BP, LIN7A, LRPPRC, LRRC15, LRRC59, LUC7L2, LYAR, MAGT1, MAP1B, MARK2, MARS1, MATR3, MCCC2, MCM3, MCM5, MDH2, MICU2, MIF, MOGS,
MOV10, MPHOSPH10, MPP2, MRM1, MRPL12, MRPL15, MRPL18, MRPL40, MRPL41, MRPS12, MRPS14, MRPS15, MRPS17, MRPS18B, MRPS23, MRPS26, MRPS27, MRPS28, MRPS31, MRPS7, MRPS9, MTDH, MTPN, MTREX, MYBBP1A,
NAA38, NAP1L1, NAP1L4, NARS1, NAT10, NBR1, NCAPD3, NCBP1, NEDD4, NEK9, NFKB1, NIPSNAP1, NIPSNAP2, NOA1, NOC2L, NOC3L, NOC4L, NONO, NOP14, NOP16, NOP2, NOP53, NOP56, NOP9, NPM1,
NSUN2, NUCLEOLIN, NUDT1, NUDT21, NUP210, NUP88, P4HB, PABPC1, PABPC4, PABPN1, PACS1, PAICS, PAIP2, PASK, PAXIP1, PCMT1, PDCD6, PDIA3, PDIA6, PDXK, PEBP1, PES1, PFN1, PFN2, PHB1,
PHB2, PHGDH, PKM, PKP1, PKP3, PLCD3, PLK1, PLOD1, PLOD3, PLRG1, PNKP, PNO1, PNPLA6, POLR1A, POLR1C, POLR1G, POLR2E, POLRMT, POP1, PPIA, PPP1CA, PPP1CC, PPP1R10, PPP2R1A, PPP3CB,
PRDX1, PRDX2, PRDX3, PRDX4, PRDX6, PRKCI, PRKDC, PRMT1, PRPF19, PRPF3, PRPF38B, PRPF4, PRPF6, PRPH, PSPC1, PTBP1, PTCD3, PUF60, PUM3, PURA, PUS1, PWP1, PYGL, QARS, RAB11FIP5,
RAE1, RANBP2, RANBP6, RARS1, RBBP4, RBM14, RBM15, RBM19, RBM26, RBM28, RBM3, RBM34, RBM39, RBM42, RBM4B, RBMX, RBMXL2, RCBTB1, RCN2, RFC1, RFC2, RFC4, RNF2, RO60, RPL10,
RPL10A, RPL10L, RPL11, RPL12, RPL13, RPL13A, RPL14, RPL15, RPL17, RPL18, RPL19, RPL21, RPL22, RPL23, RPL23A, RPL24, RPL26, RPL26L1, RPL27, RPL27A, RPL28, RPL3, RPL30, RPL31, RPL32,
RPL34, RPL35, RPL35A, RPL36, RPL38, RPL4, RPL5, RPL6, RPL7, RPL7A, RPL8, RPLP0, RPLP1, RPLP2, RPN1, RPS10, RPS11, RPS12, RPS13, RPS14, RPS15, RPS15A, RPS16, RPS17, RPS18,
RPS19, RPS2, RPS20, RPS23, RPS24, RPS25, RPS26, RPS27, RPS28, RPS29, RPS3, RPS3A, RPS4X, RPS5, RPS6, RPS7, RPS8, RPS9, RPSA, RPTN, RRP1, RRP12, RSL1D1, RTCB, RTRAF,
S100A9, SART1, SDAD1, SDHA, SEC23A, SEC23B, SEC24C, SERBP1, SERPINB3, SERPINH1, SF3B1, SF3B2, SF3B3, SF3B4, SFPQ, SGPL1, SLC1A3, SLC25A3, SLC25A5, SLC27A2, SLC3A2, SLIRP, SLTM, SMARCA4, SMARCB1,
SMARCC1, SMARCC2, SMC1A, SNRNP200, SNRNP27, SNRNP70, SNRPA, SNRPA1, SNRPB, SNRPB2, SNRPC, SNRPD1, SNRPD2, SNRPD3, SNRPE, SNRPF, SNRPG, SOX15, SOX2, SPTAN1, SPTBN1, SQSTM1, SREK1, SRP14, SRP9,
SRPRB, SRSF1, SRSF10, SRSF11, SRSF2, SRSF3, SRSF4, SRSF5, SRSF7, SSB, SSBP1, SSR4, STBD1, STIP1, STRAP, STRBP, SYNCRIP, SYNE1, TAF15, TARDBP, TARS2, TBC1D2B, TCP1, TFB2M, TFCP2,
TFG, TGM1, TGM3, THOC6, THRAP3, TIA1, TIAL1, TJP1, TMC1, TMEM160, TNRC6B, TOP1, TRA2A, TRAP1, TRIM21, TRIM28, TRIM45, TRMT112, TRMT6, TRMT61A, TSLIG3A, TSLIG3B, TSR1, TSR2, TTBK2,
TUBA1C, TUBA4A, TUBB, TUBB1, TUBB4B, TUFM, TUT4, TXN, U2AF1, U2AF2, UBA5, UBA52, UBC, UFL1, UNC80, USP10, USP39, UTP14A, UTP23, UTP3, VIM, VSIG8, WBP2, WDR5, WDR62,
WDR77, XRCC5, XRCC6, XRN2, YAE1, YBX1, YBX3, YWHAE, YWHAZ, ZC3H4, ZC3HAV1, ZCCHC3, ZFP91, ZNF326, ZNF638, ZNF787
